Set: ACACETIN
Species: Homo sapiens
Database: Harmonizome dataset DGIdb Drug Targets 2026
Link: https://dgidb.org/results?searchType=drug&searchTerms=ACACETIN
Set type: drug
Association: protein-drug associations by data aggregation and curation
Measurement: association by data aggregation

Genes (17):
CYP1B1 CYP1A1 NFKB2 ALOX5 RELA CDK8 MAOB MAOA NFKB1 CDK9 RAB9A HIF1A SMAD3 CYP2C19 CYP1A2 CYP2D6 CYP3A4
